Factor: ZBTB20 (zinc finger and BTB domain containing 20)
Organism: Homo sapiens
Source: GTRD 20.06 (part 2 of 2)
Method: at least one ChIP-seq meta-cluster of the factor in the promoter, -1000 to +100 bp from the transcription start site

Bound genes, continued:
ITGA6, ITGA7, ITGAE, ITGAV, ITGB1, ITGB1-DT, ITGB3BP, ITGB4, ITGB5, ITIH4, ITIH5, ITM2C, ITPK1, ITPKA, ITPKC, ITPR1, ITPR1-DT, ITPR2, ITPRIPL2, ITSN1, ITSN2, IWS1, IZUMO4, JAG1, JAK1,
JARID2, JAZF1, JCAD, JKAMP, JMJD1C, JMJD4, JMJD8, JMY, JOSD2, JPT1, JPX, JTB, JTB-DT, KANSL1, KANSL1-AS1, KANTR, KARS1, KAT2B, KAT6B, KATNAL1, KATNIP, KAZALD1, KAZN, KBTBD2, KBTBD3,
KBTBD4, KBTBD7, KBTBD8, KCMF1, KCNAB1, KCNB1, KCNC4-DT, KCNIP2, KCNJ3, KCNK1, KCNK10, KCNK12, KCNK13, KCNK2, KCNQ2, KCNS3, KCNV1, KCP, KCTD11, KCTD13, KCTD15, KCTD17, KCTD2, KDELR1, KDM2B,
KDM3A, KDM5B, KDM7A, KDR, KDSR-DT, KGD4, KIAA1143, KIAA1191, KIAA1217, KIAA1586, KIAA1671, KIAA1958, KIF13A, KIF15, KIF17, KIF1B, KIF23-AS1, KIF26A, KIF2A, KIFBP, KIFC2, KITLG, KLF13, KLF16, KLHDC2,
KLHDC4, KLHDC8B, KLHDC9, KLHL17, KLHL36, KMT2A, KMT2B, KMT2C, KMT5A, KNDC1, KNSTRN, KPNA1, KPNA3, KPTN, KRIT1, KRT18P12, KRT19P2, KRT20, KRT7, KRT8, KRTCAP2, KSR2, L3HYPDH, LACC1, LACTB,
LACTB2-AS1, LAMA4, LAMC1, LAMC2, LAMP1, LAMTOR5, LAMTOR5-AS1, LAPTM4A, LAPTM4B, LARP1B, LARP6, LATS2, LBX1-AS1, LCA5, LCDR, LCMT1, LCMT1-AS1, LCN15, LDHA, LDHC, LDHD, LDLR, LDLRAD3, LEKR1, LEMD2,
LENG1, LEPR, LEPROT, LETM1, LETM2, LFNG, LGALS1, LGI3, LGR4, LHFPL2, LHFPL3, LHX1, LHX1-DT, LHX2, LIAS, LIFR-AS1, LIMA1, LIMS1, LIMS2, LIN54, LIN7B, LIN9, LINC-PINT, LINC00240, LINC00652,
LINC00662, LINC00667, LINC00869, LINC00870, LINC00881, LINC00910, LINC00937, LINC01003, LINC01089, LINC01128, LINC01134, LINC01144, LINC01145, LINC01227, LINC01354, LINC01356, LINC01431, LINC01549, LINC01585, LINC01686, LINC01694, LINC01778, LINC01780, LINC01962, LINC01990,
LINC02043, LINC02076, LINC02210, LINC02210-CRHR1, LINC02226, LINC02352, LINC02387, LINC02420, LINC02614, LINC02722, LINC02723, LINC02739, LINC02901, LINC02987, LINC03235, LIX1L-AS1, LLPH, LMBR1, LMBR1L, LMF1, LMNA, LMNB1, LMNB1-DT, LMNTD1, LMNTD2,
LMO4, LMTK3, LMX1B-DT, LNPEP, LOC100419318, LOC100419928, LOC100507336, LOC101927608, LOC101929021, LOC101929073, LOC102724135, LOC105369147, LOC105369167, LOC105369885, LOC105370103, LOC105370532, LOC105370921, LOC105371062, LOC105371083, LOC105372480, LOC105372705, LOC105376060, LOC107984643, LOC112268270, LOC124900275,
LOC124900372, LOC124901355, LOC124902769, LOC124903629, LOC124903667, LOC124903670, LOC124903931, LOC124904411, LOC124904522, LOC124904613, LOC124904642, LOC124904695, LOC124904890, LOC124904917, LOC124907725, LOC124909376, LOC127814295, LOC642361, LOC730098, LOXL3, LPCAT1, LRCH4, LRP10, LRP2, LRP3,
LRRC14, LRRC17, LRRC23, LRRC28, LRRC4, LRRC40, LRRC42, LRRC57, LRRC59, LRRC7, LRRC75B, LRRC8C, LRRC8C-DT, LRRC8E, LRRCC1, LRRFIP2, LRRN1, LSM11, LSM14B, LSM8, LSR, LTB4R2, LTBP2, LTBP3, LTBP4,
LUC7L, LUC7L3, LY6S-AS1, LYNX1, LYRM2, LYRM7, LYRM9, LYSET, LZIC, LZTS2, MACROD1, MACROH2A2, MAD2L1, MAD2L1BP, MAEA, MAEL, MAFG, MAGED2, MAGI1, MAGI2, MAGI3, MAGOH, MAGOH-DT, MAHAC, MAIP1,
MAK16, MAL2, MALT1, MALT1-AS1, MAML3, MAN1C1, MAN2A1, MAN2B1, MAN2B2, MAN2C1, MANF, MAP1A, MAP2K3, MAP2K5, MAP2K5-DT, MAP3K10, MAP3K11, MAP3K21, MAP6D1, MAPDA, MAPK12, MAPK13, MAPK14, MAPK4, MAPK9,
MAPK9-DT, MAPKAP1, MAPKAPK3, MARCHF10, MARCHF4, MARCHF6, MARCHF6-DT, MARCHF9, MARVELD1, MAST4, MAT2B, MATCAP1, MAVS, MAX, MAZ, MB, MB21D2, MBD4, MBIP, MBOAT2, MCF2L, MCF2L2P1, MCIDAS, MCM10, MCM8-AS1,
MCMBP, MCOLN3, MCRIP2, MCTS2, MDGA1, MDK, ME2, MEAK7, MECOM, MECR, MED12L, MED13, MED23, MED28, MED29, MED30, MED7, MEF2A, MEF2C, MEF2D, MEIG1, MEIS2, MELTF, MERTK, MET,
METAP2, Metazoa_SRP, METRNL, METTL1, METTL13, METTL14-DT, METTL15, METTL18, METTL21A, METTL26, METTL2A, MEX3C, MFHAS1, MFN2, MFSD2A, MGAT1, MGAT4A, MGAT4B, MGLL, MGRN1, MHENCR, MIAT, MIB2, MICAL3, MICALL1,
MICB, MICOS13, MICU3, MIDEAS, MIEF2, MIER3, MIF4GD, MIGA2, MILIP, MIR124-1HG, MIR1258, MIR1302-3, MIR130AHG, MIR137HG, MIR153-1, MIR193BHG, MIR3613, MIR3665, MIR3666, MIR3678, MIR378A, MIR3913-1, MIR4458HG, MIR4500HG, MIR4520-2,
MIR4521, MIR4530, MIR4664, MIR4665, MIR4669, MIR4674, MIR4710, MIR4734, MIR4799, MIR5188, MIR548AL, MIR5696, MIR5708, MIR6076, MIR638, MIR762, MIR8078, MIS18A, MISFA, MITF, MKLN1, MKRN1, MKS1, MLEC, MLF2,
MLH1, MLKL, MLLT10, MLLT6, MLYCD, MMP16, MNMIP1, MNT, MOB3A, MON1A, MORF4L2, MORN4, MPC1, MPDZ, MPG, MPHOSPH10P1, MPHOSPH9, MPP1, MPP3, MPPE1, MPPED2, MPRIP, MRAS, MRM3, MRPL11,
MRPL24, MRPL28, MRPL33, MRPL39, MRPL4, MRPL42, MRPL44, MRPL45, MRPL51, MRPL52, MRPL54, MRPL57, MRPS15, MRPS16, MRPS18C, MRPS28, MRPS31, MRPS5, MRPS9, MRRF, MSANTD2, MSANTD2-AS1, MSI2, MSL1, MSL3,
MSRA, MST1, MSX1, MT1X, MTA2, MTARC2, MTCP1, MTERF4, MTF1, MTF2, MTFP1, MTFR1L, MTG1, MTG2, MTHFD1L, MTHFD2L, MTHFR, MTM1, MTMR10, MTMR2, MTMR9LP, MTRES1P1, MTRFR, MTRR, MTTP,
MTURN, MTUS1, MTX1, MVK, MVP, MXD1, MXD4, MXI1, MYADM, MYBL1, MYCBP2, MYCBP2-AS1, MYCL, MYDGF, MYH9, MYH9-DT, MYNN, MYO10, MYO15A, MYO18A, MYO1C, MYO3A, MYO3B-AS1, MYO6, MYOCD,
MYPN, MYRIP, NAA20, NAA60, NABP1, NACC2, NADK2, NADSYN1, NANOS3, NANS, NAP1L1, NAP1L4, NARS2, NAT1, NAT9, NAV2, NBEAL1, NBEAL2, NBPF11, NBPF12, NBPF19, NBPF9, NBR2, NCAM1, NCAM1-AS2,
NCAPD2, NCAPD3, NCAPG2, NCAPGP2, NCBP2, NCBP2AS2, NCKAP5L, NCOA4, NCOA5, NCR3LG1, NDRG2, NDRG4, NDST1, NDUFA10, NDUFA11, NDUFA13, NDUFA2, NDUFA6, NDUFA6-DT, NDUFAB1, NDUFAF1, NDUFB9, NDUFC1, NDUFS2, NDUFS3,
NDUFV1, NDUFV1-DT, NDUFV2, NDUFV2-AS1, NEBL, NECAB2, NEDD4L, NEIL3, NEK11, NEK2, NEK9, NELFA, NELFCD, NEMP1, NEMP2, NEMP2-DT, NEO1, NEUID, NEURL1B, NEURL2, NF2, NFAT5, NFATC3, NFE2L1, NFE2L1-DT,
NFE2L2, NFIA, NFIB, NFKBID, NFKBIE, NFKBIZ, NFX1, NFYA, NFYB, NGLY1, NHLRC4, NHSL1, NIBAN1, NICOL1, NINJ1, NIPAL1, NIPSNAP2, NIT2, NKAIN4, NKIRAS1, NKIRAS2, NKX2-1, NLGN1, NLGN2, NLRC5,
NLRP14, NMD3, NME1, NME1-NME2, NME2, NME4, NMNAT1, NMRAL1, NMT2, NOC4L, NOCT, NOD2, NOG, NOL12, NOL3, NOL4L, NOL8, NOP53, NOP9, NOSIP, NOTCH1, NPAS3, NPAS4, NPC1, NPHP3,
NPHP3-ACAD11, NPPB, NPPC, NPRL3, NPTX1, NPY2R, NR0B2, NR1D1, NR1D2, NR2C2, NR2E3, NR2F2, NR2F6, NR3C1, NR3C2, NR4A2, NRAS, NRBP1, NREP, NRG2, NRG4, NRGN, NRIP1, NRN1, NRP1,
NSD2, NSD3, NSL1, NSMCE2, NSMCE4A, NSUN2, NT5DC2, NT5M, NTAN1, NTHL1, NTMT1, NTN1, NTN3, NTN4, NTRK2, NTRK3, NUB1, NUBP1, NUBP2, NUBPL, NUCLEOLIN, NUDC, NUDCD1, NUDT13, NUDT16,
NUDT16-DT, NUDT19, NUDT2, NUDT22, NUDT3, NUDT6, NUF2, NUFIP2, NUMA1, NUP107, NUP133, NUP188, NUP42, NUS1, NXN, NXNL2, NXT1, OARD1, OBSL1, OCRL, ODAD3, ODAD4, ODC1, OGDH, OGFR,
OGFR-AS1, OLA1, OLFM2, OLIG1, ONECUT3, ORC6, ORMDL3, OSBP, OSBPL10, OSBPL6, OSBPL9, OTUD4, OTUD5, OTULINL, OVCA2, OXLD1, OXSM, P2RX2, P2RY2, P3H3, P3H4, P4HB, P4HTM, PA2G4, PAAF1,
PABIR1, PABPC1, PACRG, PACSIN3, PAF1, PAFAH1B1, PAFAH1B2, PAFAH2, PAICS, PAIP1, PALB2, PALLD, PAMR1, PANK1, PANK1-AS1, PANK4, PAOX, PAPSS1, PAQR4, PARAIL, PARD3B, PARD6A, PARN, PARP1, PARP10,
PARP12, PARP14, PARP3, PARVA, PARVB, PATL1-DT, PAWR, PAX3, PAX9, PBX3, PCAT18, PCAT19, PCBD1, PCBP2, PCED1B, PCGF2, PCGF3, PCID2, PCIF1, PCK2, PCMTD2, PCSK2, PCSK6, PCSK7, PCTP,
PDCD2L, PDCD6IPP2, PDCD7, PDCL3, PDE11A, PDE3B, PDE4A, PDE4DIP, PDE6D, PDE8A, PDF, PDGFB, PDGFC, PDGFD, PDHX, PDIA6, PDK3, PDLIM2, PDP2, PDPN, PDS5A, PDS5B, PDXK, PDZD2, PEBP4,
PECR, PEDS1, PEDS1-UBE2V1, PEF1, PELI3, PELO, PEMT, PER2, PEX11B, PEX14, PEX3, PEX6, PEX7, PFKL, PFKP, PFKP-DT, PFN2, PGAM5, PGAP4, PGBD4, PGGHG, PGM2L1, PGM5, PGM5P2, PGP,
PGRMC2, PHACTR2, PHACTR3, PHC1, PHC2, PHF1, PHF10, PHF13, PHF19, PHF2, PHLDA3, PHLDB1, PHLDB3, PHLPP1, PHLPP2, PHTF1, PHYH, PHYHIP, PHYKPL, PIAS4, PIBF1, PICART1, PIDD1, PIEZO1, PIGB,
PIGBOS1, PIGC, PIGH, PIGN, PIGO, PIGO-AS1, PIGQ, PIGT, PIGU, PIGZ, PIK3C2A, PIK3IP1, PIK3R1, PIK3R4, PIM2, PIM3, PIMREG, PIP4P2, PIP5KL1, PIPOX, PISD, PITHD1, PITPNA, PITPNA-AS1, PITPNM1,
PITPNM2, PITX1, PITX2, PITX3, PJA2, PKD2, PKDCC, PKMYT1, PLA2G12A, PLAA, PLAUR, PLCB3, PLCB4, PLCH1, PLCXD1, PLEC, PLEKHA4, PLEKHA8, PLEKHA8P1, PLEKHG2, PLEKHG4B, PLEKHG5, PLEKHH3, PLEKHM1P1, PLEKHM3,
PLGRKT, PLK3, PLP2, PLPBP, PLPP3, PLPP5, PLPP6, PLS1, PLSCR3, PLSCR4, PLXDC1, PLXNA4, PLXNB1, PLXNC1, PMEL, PMPCA, PMS2, PMS2P3, PNCK, PNISR, PNKD, PNMA2, PNMT, PNP, PNPLA7,
PNPO, PNRC1, POFUT3, POGK, POLA1, POLA2, POLE2, POLE4, POLI, POLK, POLN, POLR1C, POLR1HASP, POLR2B, POLR2C, POLR2J3-UPK3BL2, POLR2L, POLR3B, POLR3C, POM121L2, POMGNT1, POMT2, PON2, POP1, POP5,
POPDC1, POPDC1-AS1, POR, POU2F1, POU2F2, PPA1, PPARA, PPAT, PPFIA4, PPHLN1, PPIA, PPIH, PPM1H, PPM1J, PPM1K, PPM1K-DT, PPM1N, PPP1CA, PPP1CB, PPP1R12A-AS1, PPP1R12C, PPP1R13B, PPP1R13B-DT, PPP1R14A, PPP1R3E,
PPP1R9A, PPP1R9B, PPP2R1B, PPP2R2A, PPP2R2C, PPP2R5A, PPP2R5C, PPP3CB-AS1, PPP3R1, PPP4C, PPP4R1, PPP4R3A, PPP6C, PPP6R1, PPP6R2, PRAG1, PRC1, PRCC, PRCP, PRDM11, PRDM15, PRDM2, PRELID1, PRELID2, PRELID3A,
PREP, PREX1, PRICKLE2, PRICKLE3, PRIM2, PRIMPOL, PRKACA, PRKACB, PRKAR2B, PRKCA, PRKCD, PRKCSH, PRKCZ, PRKCZ-DT, PRKD3, PRKD3-DT, PRKG1-AS1, PRMT1, PRORSD1P, PROSER3, PROX1, PROX1-AS1, PRPF19, PRPF31, PRPF38B,
PRPF4, PRPF6, PRPF8, PRPSAP1, PRR14L, PRR3, PRR35, PRR5, PRR7, PRRC2A, PRRG1, PRRG2, PRRT3-AS1, PRSS27, PRSS8, PRUNE2, PRXL2C, PSG4, PSIP1, PSMA1, PSMA3-AS1, PSMA6, PSMC2, PSMC4, PSMD13,
PSMD3, PSMD9, PSME2, PSME3, PSMF1, PSMG1, PSMG4, PSPH, PSRC1, PSTK, PTAFR, PTBP1, PTBP3, PTCH1, PTDSS2, PTGES3L, PTGES3L-AARSD1, PTGR3, PTK7, PTMS, PTOV1, PTP4A2, PTPA, PTPN13, PTPN14,
PTPN23, PTPN6, PTPRF, PTPRG, PTPRG-AS1, PTPRM, PTPRN, PUM2, PURB, PURG, PUSL1, PWP1, PYCR2, PYCR3, PYGL, PYGO1, QDPR, QKI, QPCT, QPCTL, QSOX1, R3HDM2, R3HDM2-DT, RAB10, RAB11A,
RAB11FIP4, RAB11FIP5, RAB13, RAB21, RAB23, RAB26, RAB27A, RAB3C, RAB40C, RAB4B, RAB5B, RAB6A, RAB6B, RAB8A, RAB8B, RABAC1, RABEP1, RABEP2, RABEPK, RABGAP1L, RABGAP1L-DT, RAC1, RACK1, RAD17, RAD18,
RAD21L1, RAD51, RAD52, RAD54B, RAD54L, RAD9A, RADIL, RADX, RAI1, RAI14, RALGAPA1, RALGDS, RALGPS1, RALY, RAMP1, RAMP2, RAMP2-AS1, RANBP9, RAP1B, RAP1GAP2, RAPGEF4, RARA, RASAL1, RASGRF2, RASGRP2,
RASL10B, RASSF1, RASSF1-AS1, RASSF4, RASSF5, RASSF7, RBBP5, RBBP7, RBCK1, RBKS, RBM18, RBM20, RBM28, RBM42, RBM47, RBM6, RBM8A, RBMX, RBP1, RBPJ, RBPMS, RBPMS-AS1, RC3H2, RCAN1, RCAN2,
RCBTB2, RCE1, RCL1, RCN1, RDH10, RDX, REEP1, REEP5, REL, REL-DT, RELCH, RELL1, RELL2, REPS1, RERE, RESF1, REST, RET, RETREG2, REV1, REV3L, REXO2, REXO5, RFESD, RFWD3,
RFX5, RFX5-AS1, RFXANK, RGL1, RGS10, RGS12, RGS20, RGS3, RGS5, RGS9, RHBDF1, RHBDF2, RHBDL3, RHBG, RHEB, RHNO1, RHOBTB1, RHOC, RHOF, RHOG, RHOQ, RHOT1, RHPN2, RIBC1, RIC3-DT,
RIDA, RIGI, RILP, RIMKLB, RIMS1, RIPOR1, RIPPLY2, RIT1, RLIG1, RMDN1, RMND5B, RMP24, RMP64, RMRP, RN7SKP114, RN7SL37P, RNA5SP146, RNA5SP155, RNA5SP492, RNASEH2B, RNF10, RNF103, RNF103-CHMP3, RNF115, RNF123,
RNF14, RNF144B, RNF150, RNF152, RNF157-AS1, RNF168, RNF170, RNF19B, RNF2, RNF213-AS1, RNF214, RNF217, RNF217-AS1, RNF220, RNF31, RNF6, RNGTT, RNH1, RNPEPL1, RNU1-5P, RNU1-6P, RNU2-4P, RNU6-1115P, RNU6-1160P, RNU6-353P,
RNU7-27P, RNVU1-2, RNVU1-22, RNVU1-23, RO60, ROCK1, ROCK1P1, ROGDI, ROPN1L, ROR1, ROR2, RP9, RPA2, RPF2, RPGRIP1L, RPL15, RPL18, RPL22, RPL22L1, RPL23AP5, RPL23AP79, RPL36, RPL37, RPL38, RPL39,
RPL4, RPL7, RPL7AP83, RPL7L1P8, RPL7P30, RPL9, RPLP1, RPP21, RPP38, RPP38-DT, RPRD1B, RPRM, RPRML, RPS10, RPS10-NUDT3, RPS15P1, RPS18, RPS26, RPS27, RPS27L, RPS28, RPS6KA1, RPS6KA2, RPS6KA4, RPS6KL1,
RPS9, RPSA, RPUSD1, RPUSD2, RPUSD3, RRAGC, RRAGC-DT, RRAGD, RRAS, RRP15, RRP9, RSAD2, RSPH1, RSPH1-DT, RSPH14, RSPH4A, RSRC1, RTF1, RTKN, RTL6, RTL8C, RUBCN, RUFY2, RUFY3, RUMY2,
RUNDC3B, RUNX1T1, RUNX3, RUSC1, RUSC1-AS1, RUSF1, RUSF1-DT, RUVBL2, RWDD1, RWDD3, RXFP4, RXRA, RXYLT1, RYR2, S100A2, S100PBP, SAAL1, SAC3D1, SAMD12, SAMD13, SAMD5, SAMD8, SAP30L-AS1, SAR1B, SARAF,
SATB1, SATB2, SAXO6, SBK1, SCAANT1, SCAF4, SCAMP1, SCAMP2, SCAMP5, SCARB1, SCARB2, SCGB1D2, SCLY, SCN1B, SCRIB, SCRN2, SCYL2, SDAD1, SDAD1P1, SDC1, SDC3, SDCCAG8, SDF2, SDF4, SDHAF3,
SDHAP3, SDHAP4, SDHD, SDR39U1, SDSL, SEC14L1, SEC14L2, SEC14L5, SEC1P, SEC22A, SEC22B, SEC23A, SEC31A, SEC61A2, SEH1L, SEL1L, SELENOH, SELENOI, SELENOW, SEMA3C, SEMA3E, SEMA4C, SEMA6A, SEMA6D, SEMA7A,
SEPHS1, SEPTIN1, SEPTIN2, SEPTIN8, SERHL2, SERINC5, SERP1, SERTAD2, SERTAD4, SESTD1, SET, SETBP1, SETBP1-DT, SETD1A, SETD1B, SETD2, SETD3, SETDB2, SF1, SF3A3, SF3B1, SF3B5, SFR1, SFRP5, SFT2D3,
SFXN2, SFXN5, SGF29, SGK3, SGMS1, SGO1, SGPP1, SH2D7, SH3BP1, SH3BP2, SH3BP4, SH3D19, SHB, SHC1, SHFL, SHISA5, SHLD2, SHOX2, SHROOM3, SHTN1, SIDT2, SIGIRR, SIK2, SIK3, SIM1,
SIM2, SIN3A, SIPA1L3, SIRT1, SIRT7, SIVA1, SIX2, SIX5, SLAIN1, SLC10A3, SLC16A2, SLC16A5, SLC16A6, SLC1A4, SLC1A5, SLC20A2, SLC22A15, SLC23A2, SLC24A1, SLC25A12, SLC25A17, SLC25A23, SLC25A24, SLC25A26, SLC25A28,
SLC25A30, SLC25A32, SLC25A40, SLC25A6, SLC26A6, SLC27A1, SLC27A3, SLC27A6, SLC2A4RG, SLC2A8, SLC30A3, SLC30A5, SLC30A7, SLC31A1, SLC35C1, SLC35D3, SLC35E2B, SLC35E4, SLC35F3, SLC36A1, SLC36A4, SLC37A3, SLC38A1, SLC38A10, SLC38A12,
SLC38A2, SLC38A9, SLC39A11, SLC39A14, SLC39A6, SLC39A8, SLC40A1, SLC44A1, SLC46A1, SLC48A1, SLC4A11, SLC4A1AP, SLC4A2, SLC4A8, SLC5A6, SLC60A2, SLC60A2-DT, SLC61A1, SLC66A1, SLC66A3, SLC6A6, SLC6A8, SLC71A3P, SLC7A7, SLC7A8,
SLC8B1, SLC9A3-OT1, SLC9A5, SLC9A7, SLC9B1, SLCO2A1, SLCO3A1, SLITRK3, SLK, SLMAP, SMAD1, SMAD2, SMAD3, SMAD6, SMAD7, SMAGP, SMARCA2, SMARCAL1, SMARCC1, SMC1A, SMCHD1, SMG1P1, SMG6, SMG7, SMG7-AS1,
SMG8, SMIM1, SMIM29, SMO, SMOX, SMURF2, SNAP47, SNAP91, SNAPC2, SNCA, SNCAIP, SNCAIP-AS3, SNF8, SNHG31, SNHG32, SNHG5, SNORA26, SNORA57, SNORA80B, SNORD118, SNORD12C, SNORD1B, SNORD3J, SNORD48, SNORD95,
SNRK, SNRPC, SNRPD1, SNRPD2, SNTA1, SNTG2, SNTG2-AS1, SNU13, SNX1, SNX10-AS1, SNX11, SNX12, SNX15, SNX22, SNX24, SNX25, SNX30-DT, SNX33, SNX9, SOCS4, SOCS6, SOD1, SOD2, SON, SORBS1,
SORT1, SOS2, SOWAHA, SOX13, SOX2, SOX2-OT, SOX21, SOX8, SP2, SP3, SP8, SPACA5, SPAG1, SPAG4, SPAG5, SPAG9, SPATA20, SPATA4, SPATA6, SPATS2L, SPCS1, SPG21, SPHK1, SPHK2, SPIN1,
SPIN2B, SPIRE2, SPNS2, SPPL3, SPRED1, SPRED3, SPRY4, SPRYD3, SPRYD4, SPRYD7, SPSB1, SPSB3, SPTAN1, SPTB, SPTBN1, SPTBN4, SPTLC2, SPTSSA, SPTSSB, SPTY2D1, SPX, SQSTM1, SRD5A1, SREBF2, SRGAP2C,
SRGAP3, SRM, SRP14-DT, SRP54, SRPRA, SRR, SRRM5, SRSF11, SS18L2, SSBP3, SSC4D, SSH1, SSH3, SSR4P1, SSTR5, SSTR5-AS1, SSU72, SSU72-AS1, SSUH2, SSX2IP, ST6GAL2, ST6GALNAC2, ST7-OT4, ST7L, ST8SIA2,
STAG2, STAG3, STAG3L3, STAG3L5P, STAM, STAM-DT, STAMBP, STARD5, STARD8, STARD9, STAT1, STAT3, STAU1, STAU2, STIM1, STK11, STK24, STK32B, STK32C, STK35, STKLD1, STMN1, STMN3, STMND1, STOML2,
STON2, STOX1, STOX2, STPG3-AS1, STT3A, STT3A-AS1, STT3B, STX10, STX16, STX16-NPEPL1, STX18, STX18-AS1, STX8, STXBP1, STXBP5, STXBP5-AS1, STXBP5L, STYX, SUCO, SUGT1P1, SUGT1P3, SULT1C4, SUPT3H, SUPT6H, SUPT7L,
SURF1, SURF2, SURF4, SUSD1, SUSD6, SUV39H1, SVIL-AS1, SVIP, SWT1, SYDE2, SYN3, SYNCRIP, SYNE1, SYNE2, SYNGAP1, SYNGR1, SYT2, SYT4, SYT5, SYT8, SYTL1, TAB2, TACC1, TACC2, TACO1,
TADA2A, TADA2B, TAF10, TAF1D, TAF4, TAF5L, TAF6, TAF6L, TAF9, TANGO2, TANK, TAOK1, TAOK2, TAP2, TARBP2, TARS1, TAS1R3, TASOR2, TATDN1, TATDN3, TBC1D10A, TBC1D14, TBC1D22A, TBC1D2B, TBC1D31,
TBC1D5, TBC1D8-AS1, TBC1D9, TBCB, TBCCD1, TBK1, TBKBP1, TBL1X, TBPL1, TBX2, TBXA2R, TCAF1, TCEA1, TCEA2, TCEAL1, TCEANC2, TCF19, TCF25, TCF4, TCF7L1, TCF7L2, TCFL5, TCIRG1, TCP11L1, TCP11L2,
TDP1, TDRD3, TDRKH, TDRKH-AS1, TEAD3, TENM3, TET2, TEX22, TFAP2A, TFAP2C, TFAP4, TFE3, TFPI2, TFPT, TGFB1I1, TGFBI, TGFBR3L, TGFBRAP1, TGIF1, TGILR, THAP1, THAP11, THAP4, THAP9, THAP9-AS1,
THBS3, THBS3-AS1, THEM4, THOC2, THOC3, THOC7, THRB, THTPA, THUMPD1, TIAL1, TIAM1, TICRR, TIGD1, TIGD5, TIGD6, TIMM50, TIMM8A, TIPARP, TIPE1, TIPIN, TJAP1, TJP1, TLCD3A, TLCD3B, TLCD4,
TLCD4-RWDD3, TLE2, TLE3, TLE4, TLE5, TLE6, TLK1, TLR5, TLX3, TM2D3, TM4SF19-AS1, TM7SF2, TM9SF1, TMC2, TMC5, TMC6, TMCC2, TMED1, TMED5, TMEM100, TMEM102, TMEM105, TMEM106B, TMEM116, TMEM117,
TMEM121, TMEM123, TMEM134, TMEM138, TMEM141, TMEM144, TMEM145, TMEM147, TMEM147-AS1, TMEM14B, TMEM14B-DT, TMEM14C, TMEM150C, TMEM163, TMEM169, TMEM181, TMEM184B, TMEM191A, TMEM191B, TMEM200B, TMEM200C, TMEM218, TMEM219, TMEM229B, TMEM230,
TMEM231, TMEM250, TMEM254, TMEM266, TMEM268, TMEM274P, TMEM33, TMEM39A, TMEM59, TMEM62, TMEM63C, TMEM69, TMEM70, TMEM8B, TMEM97, TMLHE, TMOD1, TMTC1, TMTC2, TNFSF13, TNIK, TNIP2, TNK2, TNKS, TNPO1,
TNPO2, TNRC18, TNS1, TNS2-AS1, TOB1, TOB1-AS1, TOMM22, TOMM40, TOMM40L, TOP3B, TOR2A, TOX-DT, TOX3, TP53BP1, TP53BP2, TP53I13, TP53I3, TP53INP2, TPCN2, TPGS1, TPM1, TPM3, TPM3P9, TPPP, TPRN,
TPST2, TRAF1, TRAF3, TRAF3IP2-AS1, TRAIP, TRAK1, TRAK2, TRAM1, TRAM2, TRAM2-AS1, TRAPPC10, TRAPPC14, TRAPPC3, TRAPPC8, TRAV13-1, TRAV8-2, TRCR1, TRIB1, TRIB2, TRIB3, TRIM26, TRIM32, TRIM33, TRIM36, TRIM39,
TRIM41, TRIM46, TRIM52, TRIM62, TRIM65, TRIM7, TRIP12, TRIP6, TRMT10A, TRMT9B, TRMU, TRPC3, TRPC4AP, TRPT1, TRPV3, TRUB2, TSC2, TSC22D1, TSC22D1-AS1, TSC22D3, TSC22D4, TSFM, TSHZ1, TSHZ2, TSKU,
TSKU-AS1, TSNAX, TSNAX-DISC1, TSNAX-DT, TSPAN4, TSPAN5, TSPAN9, TSPAN9-IT1, TSPOAP1-AS1, TSR2, TSSK6, TTC23, TTC23L, TTC23L-AS1, TTC28, TTC4, TTI1, TTI2, TTLL12, TTLL9, TUB, TUBA1A, TUBA1C, TUBA4A, TUBB2A,
TUBB3, TUBE1, TUBGCP3, TUBGCP6, TULP3, TULP4, TWF1, TWF2, TWF2-DT, TXLNB, TXNDC15, TXNL1, TXNL4A, TXNRD2, TYMS, TYW5, TZMP1, U2AF2, UBA2, UBALD2, UBAP2, UBC, UBE2E1, UBE2E3, UBE2H,
UBE2L5, UBE2M, UBE2N, UBE2R2, UBE2S, UBE2V1, UBE3A, UBE3D, UBIAD1, UBL4A, UBL5, UBL7, UBN1, UBTD2, UBTF, UCHL5, UCKL1, UEVLD, UFD1-AS1, UGCG, UGDH, UGDH-AS1, UGT8, UHRF1, UIMC1,
ULBP1, ULBP3, UNC119B, UNC45A, UNC50, UNC5A, UNC5C, UNC79, UNG, UPF3B, UPK2, UQCC5, UQCR10, UQCR11, UQCRC2, USB1, USP10, USP11, USP12, USP13, USP2-AS1, USP22, USP25, USP27X, USP27X-DT,
USP28, USP3, USP31, USP32, USP39, USP44, USP45, USP49, USP54, USP7, UTP14A, UTP20, UTP6, UVSSA, VAMP2, VANGL1, VAPA, VARS1, VARS2, VAT1, VBP1, VCL, VCP, VCPIP1, VDAC1,
VDAC2, VEGFA, VGLL4, VIM, VIM-AS1, VKORC1, VMA22, VMAC, VNN2, VOPP1, VPS11, VPS18, VPS25, VPS26B, VPS33A, VPS35L, VPS39, VPS41, VPS45, VPS50, VPS51, VPS53, VSIG10, VSTM2A, VTI1A,
VTRNA1-2, VWDE, WAPL, WAPL-DT, WARS1, WASHC2A, WASHC2C, WASHC2FP, WASHC5, WBP1, WDFY3-AS2, WDHD1, WDR1, WDR11, WDR11-DT, WDR12, WDR18, WDR25, WDR41, WDR45, WDR48, WDR53, WDR59, WDR7, WDR81,
WDR82, WDR83, WDR87, WDR89, WDSUB1, WDTC1, WEE1, WHAMM, WHRN, WHSC1L2P, WIPI1, WNK1, WNT11, WNT3, WNT3A, WNT5B, WNT7A, WNT9A, WNT9B, WRN, WT1-AS, WTAP, WTIP, WWC1, WWP1-AS1,
WWTR1, XIST, XKR6, XKR9, XKRX, XPO1, XPO4, XPO6, XPOT, XRCC5, XRN1, XRN2, XXYLT1, YAE1, YAE1-DT, YAF2, YAP1, YARS1, YBX1, YBX3, YES1, YIF1B, YIPF1, YIPF7, YOD1,
YPEL4, YPEL5, YWHAQ, Y_RNA, Z69666.1, Z82244.2, Z94721.1, Z99774.1, Z99943.1, ZBBX, ZBED4, ZBED5, ZBED5-AS1, ZBED6, ZBED8, ZBTB10, ZBTB12, ZBTB18, ZBTB2, ZBTB20, ZBTB26, ZBTB3, ZBTB35, ZBTB38, ZBTB4,
ZBTB44, ZBTB44-DT, ZBTB48, ZBTB5, ZBTB8A, ZBTB9, ZC3H11A, ZC3H14, ZC3H18, ZC3H7A, ZC3HC1, ZCCHC14, ZCCHC2, ZCRB1, ZCWPW1, ZCWPW2, ZDHHC18, ZDHHC23, ZDHHC24, ZDHHC4, ZDHHC6, ZDHHC9, ZEB1, ZEB1-AS1, ZFAND4,
ZFAND6, ZFAS1, ZFHX2, ZFHX4, ZFP36L1, ZFP64, ZFP69, ZFP69B, ZFP90, ZFPL1, ZFPM1, ZFTA, ZFTRAF1, ZFX, ZFX-AS1, ZFYVE1, ZFYVE9, ZHX2, ZKSCAN2, ZMAT5, ZMIZ1, ZMIZ1-AS1, ZMPSTE24, ZMYM5, ZMYM6,
ZMYND11, ZNF114, ZNF140, ZNF143, ZNF143-AS1, ZNF17, ZNF182, ZNF185, ZNF195, ZNF217, ZNF223, ZNF224, ZNF226, ZNF227, ZNF232, ZNF232-AS1, ZNF239, ZNF248, ZNF25-DT, ZNF26, ZNF263, ZNF276, ZNF277, ZNF286A, ZNF286B,
ZNF292, ZNF296, ZNF3, ZNF319, ZNF321P, ZNF324B, ZNF331, ZNF334, ZNF337, ZNF341, ZNF341-AS1, ZNF354B, ZNF385B, ZNF391, ZNF395, ZNF398, ZNF41, ZNF416, ZNF426, ZNF426-DT, ZNF43, ZNF431, ZNF436-AS1, ZNF441, ZNF444,
ZNF451, ZNF48, ZNF480, ZNF490, ZNF497, ZNF500, ZNF507, ZNF516, ZNF521, ZNF526, ZNF527, ZNF542P, ZNF548, ZNF549, ZNF555, ZNF557, ZNF563, ZNF565, ZNF569, ZNF57, ZNF570, ZNF574, ZNF576, ZNF577, ZNF579,
ZNF582, ZNF582-DT, ZNF583, ZNF592, ZNF597, ZNF605, ZNF608, ZNF609, ZNF613, ZNF615, ZNF622, ZNF623, ZNF629, ZNF639, ZNF641, ZNF649, ZNF649-AS1, ZNF654, ZNF658, ZNF667, ZNF667-AS1, ZNF668, ZNF674, ZNF674-AS1, ZNF675,
ZNF680, ZNF687, ZNF687-AS1, ZNF688, ZNF696, ZNF70, ZNF701, ZNF704, ZNF706, ZNF710, ZNF726, ZNF749, ZNF75D, ZNF76, ZNF761, ZNF764, ZNF765, ZNF768, ZNF775, ZNF778, ZNF780A, ZNF782, ZNF783, ZNF784, ZNF786,
ZNF790, ZNF791, ZNF792, ZNF799, ZNF805, ZNF81, ZNF821, ZNF827, ZNF83, ZNF837, ZNF845, ZNF850-DT, ZNF860, ZNF862, ZNF865, ZNF875, ZNF891, ZNF892, ZNFX1, ZNRF1, ZNRF3-AS1, ZPR1, ZSCAN26, ZSWIM3, ZSWIM5,
ZSWIM6
